Organism: Homo sapiens
Source: Probes & Drugs

Targets (8):
- CHRM2 (cholinergic receptor muscarinic 2): partial agonist, antagonist
- CHRM3 (cholinergic receptor muscarinic 3): antagonist
- CHRNA1 (cholinergic receptor nicotinic alpha 1 subunit): antagonist; drug target
- CHRNA2 (cholinergic receptor nicotinic alpha 2 subunit): antagonist
- CHRNB1 (cholinergic receptor nicotinic beta 1 subunit): antagonist; drug target
- CHRND (cholinergic receptor nicotinic delta subunit): antagonist; drug target
- CHRNE (cholinergic receptor nicotinic epsilon subunit): antagonist; drug target
- CHRNG (cholinergic receptor nicotinic gamma subunit): antagonist; drug target

Compound: MIVACURIUM
